# vulval cell induction variant WBPhenotype:0001272

Organism: Caenorhabditis elegans
Source: WormEnrichr library Phenotypes WormBase 2018
Set type: genes associated with a phenotype

Genes (15):
- bar-1 (Beta-catenin/armadillo-related protein 1)
- ced-10 (Ras-related protein ced-10)
- cwn-1 (Protein Wnt-1)
- egl-18 (Putative transcription factor egl-18)
- elac-2 (Zinc phosphodiesterase ELAC protein 2 homolog;ribonuclease Z)
- fog-1 (RRM domain-containing protein)
- gon-1 (A disintegrin and metalloproteinase with thrombospondin motifs gon-1;Peptidase M12B domain-containing protein)
- hda-1 (Histone deacetylase 1)
- lin-39 (Homeobox protein lin-39)
- mig-14 (Protein wntless homolog)
- mom-2 (Protein mom-2)
- nhr-25 (Nuclear hormone receptor family member nhr-25)
- rac-2 (Ras-related protein rac-2)
- rac-3 (pseudo)
- sem-5 (Sex muscle abnormal protein 5)
